Organism: Danio rerio
Source: Gene Ontology annotations
Aspect: molecular function
Evidence codes: IBA biological aspect of ancestor; IDA direct assay; IEA electronic annotation; IPI physical interaction; ISS sequence or structural similarity; NAS non-traceable author statement

Genes annotated directly (9):
- ankrd6b (ankyrin repeat domain 6b): contributes to, NAS PMID:12183362
- adnpa (activity dependent neuroprotector homeobox a): enables, IPI with ctnnb1 PMID:32533114
- amer1 (APC membrane recruitment protein 1): enables, ISS
- bcl9l (bcl9 like): enables, IEA; IBA
- apc (APC regulator of WNT signaling pathway): enables, IEA; ISS; IBA
- lzts2a (leucine zipper, putative tumor suppressor 2a): enables, IDA PMID:22057270
- hif1al (hypoxia inducible factor 1 subunit alpha, like): enables, IDA PMID:26765566
- cav1 (caveolin 1): enables, IDA PMID:20452340
- apc2 (APC regulator of WNT signaling pathway 2): enables, IEA; IBA

Genes annotated directly: enables, IBA (22):
- ajap1 (adherens junctions associated protein 1)
- axin1 (axin 1)
- axin2 (axin 2 (conductin, axil))
- cdh1 (cadherin 1, type 1, E-cadherin (epithelial))
- cdh12a (cadherin 12a)
- cdh12b (cadherin 12b)
- cdh15 (cadherin 15, type 1, M-cadherin (myotubule))
- cdh2 (cadherin 2, type 1, N-cadherin (neuronal))
- cdh24a (cadherin 24, type 2a)
- cdh24b (cadherin 24, type 2b)
- cdh26.1 (cadherin 26, tandem duplicate 1)
- cdh28 (cadherin 28)
- cdh5 (cadherin 5)
- cdh7a (cadherin 7a)
- cdh8 (cadherin 8)
- cdhr5-rs (cadherin-related family member 5, related sequence)
- cdhr5a (cadherin related family member 5a)
- cdhr5b (cadherin related family member 5b)
- ctnna1 (catenin alpha 1)
- ctnna2 (catenin alpha 2)
- gsk3ba (glycogen synthase kinase 3 beta, genome duplicate a)
- gsk3bb (glycogen synthase kinase 3 beta, genome duplicate b)

Genes annotated directly: enables, IEA (4):
- med12 (mediator complex subunit 12)
- lzic (leucine zipper and CTNNBIP1 domain containing)
- bcl9 (BCL9 transcription coactivator)
- chd8 (chromodomain helicase DNA binding protein 8)

GO term: beta-catenin binding
Binding to a catenin beta subunit.
Identifier: GO:0008013
Parent terms: is a protein binding
